Gene set: PMC10304648__F1
Species: Homo sapiens
Database: Harmonizome dataset PFOCR Pathway Figure Associations 2024
Description: Detection of influenza A virus infection by pattern recognition receptors (PRRs) and NLRP3 inflammasome (Pathway Figure Optical Character Recognition, )
Study: PMC10304648
Link: https://pfocr.wikipathways.org/figures/PMC10304648__F1.html
Set type: pathway
Association: protein-pathway associations extracted from figures in published literature
Measurement: association by literature curation

Genes (8):
HP IRF3 IRF7 MAVS NLRP3 RIGI TLR3 TLR7
